# lynch syndrome

Organism: Homo sapiens
Source: Harmonizome dataset DISEASES Curated Gene-Disease Association Evidence Scores
Set type: disease
Association: gene-disease associations by integrating evidence from manual literature curation
Measurement: association by literature curation

Hereditary nonpolyposis colon cancer (HNPCC) is a cancer-predisposing condition characterized by the development of colorectal cancer (CRC), endometrial cancer, and various other cancers (such as malignant epithelial tumor of ovary, gastric, biliary tract, small bowel, and urinay tract cancer) that are frequently diagnosed at an early age. Two types of HNPCC have been reported: Muir-Torre syndrome and non-polyposis Turcot syndrome (see these terms). (Orphanet Rare Disease Ontology, Orphanet_144)

Genes (8):
- PMS1 (PMS1 homolog 1, mismatch repair system component)
- EPCAM (epithelial cell adhesion molecule)
- MLH3 (mutL homolog 3)
- MSH6 (mutS homolog 6)
- PMS2 (PMS1 homolog 2, mismatch repair system component)
- MSH2 (mutS homolog 2)
- TGFBR2 (transforming growth factor beta receptor 2)
- MLH1 (mutL homolog 1)
